Organism: Mus musculus
Source: TFLink, small- and large-scale evidence (part 2 of 3)

Targets, continued:
Gm14137, Gm14393, Gm14401, Gm15737, Gm1587, Gm17304, Gm19345, Gm19426, Gm19684, Gm20390, Gm20422, Gm20431, Gm20441, Gm20449, Gm20458, Gm20503, Gm20517, Gm20518, Gm20521, Gm20532, Gm20604, Gm20661, Gm20662, Gm20695, Gm20715,
Gm21738, Gm21969, Gm21974, Gm21981, Gm21985, Gm21992, Gm26596, Gm266, Gm26620, Gm26920, Gm26938, Gm26965, Gm27021, Gm27029, Gm28036, Gm28038, Gm28041, Gm28043, Gm28044, Gm28047, Gm28539, Gm28557, Gm28778, Gm29394, Gm29427,
Gm29609, Gm2a, Gm3336, Gm3625, Gm37240, Gm37988, Gm42688, Gm42791, Gm42878, Gm43552, Gm43720, Gm43738, Gm44503, Gm4491, Gm4841, Gm49342, Gm5105, Gm5113, Gm5148, Gm527, Gm5431, Gm5444, Gm5464, Gm5468, Gm5475,
Gm5617, Gm6034, Gm6658, Gm7008, Gm867, Gm973, Gm9776, Gm9903, Gm9925, Gm9955, Gm9958, Gm9978, Gmcl1, Gmds, Gmeb1, Gmeb2, Gmfg, Gmip, Gmnn, Gmppa, Gmpr2, Gna11, Gna12, Gnai1, Gnai2,
Gnai3, Gnal, Gnao1, Gnaq, Gnas, Gnat2, Gnaz, Gnb1, Gnb1l, Gnb2, Gnb3, Gne, Gng10, Gng12, Gng13, Gng2, Gng5, Gng7, Gngt2, Gnl1, Gnl2, Gnl3, Gnl3l, Gnpat, Gnpda1,
Gnptab, Gns, Golga1, Golga2, Golga3, Golga4, Golga5, Golga7, Golgb1, Golim4, Golm2, Golph3, Golt1a, Gon4l, Gopc, Gorab, Gorasp2, Gosr1, Gosr2, Got1, Got1l1, Got2, Gpaa1, Gpalpp1, Gpam,
Gpank1, Gpat3, Gpatch1, Gpatch11, Gpatch2, Gpatch2l, Gpatch3, Gpatch4, Gpatch8, Gpbp1, Gpbp1l1, Gpc1, Gpc2, Gpc4, Gpc6, Gpd1, Gpd2, Gphn, Gpi1, Gpn1, Gpn2, Gpn3, Gpr107, Gpr108, Gpr137,
Gpr137c, Gpr139, Gpr149, Gpr153, Gpr155, Gpr162, Gpr171, Gpr176, Gpr180, Gpr183, Gpr19, Gpr20, Gpr35, Gpr37, Gpr4, Gpr45, Gpr63, Gpr75, Gpr82, Gpr87, Gprasp1, Gprasp3, Gprc5a, Gprc5b, Gprin1,
Gps1, Gpsm1, Gpsm2, Gpt2, Gpx1, Gpx3, Gpx4, Gpx8, Gramd1b, Gramd1c, Gramd4, Grb10, Grb14, Grb2, Grb7, Grcc10, Greb1l, Grep1, Grhl2, Grhpr, Gria1, Grifin, Grik3, Grik4, Grin2b,
Grin2c, Grin3b, Grina, Grk2, Grk3, Grk4, Grk5, Grm1, Grm6, Grm8, Grn, Grpel2, Grsf1, Grwd1, Gsap, Gsdmd, Gse1, Gsk3a, Gsk3b, Gskip, Gsn, Gspt1, Gspt2, Gsr, Gss,
Gsta2, Gsta3, Gsta4, Gstcd, Gstk1, Gstm1, Gstm2, Gstm4, Gstm5, Gstm6, Gstm7, Gsto1, Gsto2, Gstp1, Gstp3, Gstt1, Gstt3, Gsx1, Gtf2a1, Gtf2a1l, Gtf2a2, Gtf2e1, Gtf2e2, Gtf2f1, Gtf2f2,
Gtf2h1, Gtf2h2, Gtf2h3, Gtf2h4, Gtf2h5, Gtf2i, Gtf2ird1, Gtf2ird2, Gtf3c2, Gtf3c3, Gtf3c4, Gtf3c5, Gtf3c6, Gtpbp1, Gtpbp2, Gtpbp3, Gtpbp4, Gtpbp6, Gtpbp8, Gtse1, Gucd1, Gucy1a1, Gucy1a2, Guf1, Guk1,
Gulo, Gulp1, Gusb, Gxylt1, Gxylt2, Gypc, Gys1, Gzmm, H13, H1f1, H1f10, H1f2, H1f3, H1f4, H1f5, H2-Ab1, H2-D1, H2-DMa, H2-K1, H2-Q2, H2-Q4, H2-Q6, H2-T10, H2-T22, H2ac11,
H2ac12, H2ac13, H2ac15, H2ac18, H2ac20, H2ac21, H2ac22, H2ac23, H2ac25, H2ac4, H2ac6, H2ac7, H2ac8, H2ax, H2az1, H2az2, H2bc12, H2bc14, H2bc21, H2bc27, H2bc3, H2bc4, H2bc7, H2bc9, H3-3a,
H3c1, H3c2, H4c1, H6pd, Haao, Habp4, Hacd2, Hacd3, Hacl1, Hacl2, Hadha, Hadhb, Hagh, Haghl, Hand2, Hap1, Harbi1, Hars1, Hars2, Haspin, Hat1, Haus1, Haus2, Haus3, Haus4,
Haus5, Haus6, Haus8, Hax1, Hba-x, Hbegf, Hbp1, Hbs1l, Hc, Hccs, Hcfc1, Hcfc2, Hck, Hcls1, Hcn4, Hcrtr1, Hdac1, Hdac11, Hdac4, Hdac5, Hdac6, Hdac7, Hdac9, Hdc, Hddc2,
Hddc3, Hdgf, Hdgfl2, Hdgfl3, Hdhd2, Hdhd3, Hdhd5, Hdlbp, Heatr1, Heatr3, Heatr5a, Heatr6, Hebp1, Hebp2, Heca, Hectd1, Hectd2, Hectd3, Hectd4, Hecw2, Heg1, Hells, Helq, Helz, Helz2,
Hemgn, Hemk1, Hemk2, Henmt1, Hepacam2, Herc1, Herc2, Herc3, Herc4, Herc6, Herpud1, Herpud2, Hes1, Hes2, Hes6, Hexa, Hexb, Hexd, Hexim1, Hexim2, Hey2, Heyl, Hfm1, Hgd, Hgs,
Hgsnat, Hhatl, Hibadh, Hibch, Hic1, Hic2, Hid1, Hif1a, Hif1an, Higd1a, Higd2a, Hikeshi, Hinfp, Hint1, Hint2, Hint3, Hip1, Hip1r, Hipk1, Hipk2, Hipk4, Hira, Hirip3, Hist1h2ap, Hivep1,
Hivep3, Hjurp, Hk2, Hkdc1, Hlcs, Hlf, Hltf, Hlx, Hmbox1, Hmbs, Hmces, Hmg20b, Hmga1, Hmga2, Hmgb1, Hmgb2, Hmgb3, Hmgcl, Hmgcr, Hmgcs1, Hmgcs2, Hmgn1, Hmgn2, Hmgn3, Hmgn5,
Hmgxb3, Hmgxb4, Hmmr, Hmox1, Hmox2, Hmx2, Hnf1b, Hnrnpa0, Hnrnpa1, Hnrnpa2b1, Hnrnpa3, Hnrnpab, Hnrnpc, Hnrnpd, Hnrnpdl, Hnrnpf, Hnrnph1, Hnrnph2, Hnrnph3, Hnrnpk, Hnrnpl, Hnrnpll, Hnrnpm, Hnrnpr, Hnrnpu,
Hnrnpul1, Hnrnpul2, Hoga1, Homer1, Homer2, Homer3, Homez, Hopx, Hoxa10, Hoxa7, Hoxa9, Hoxb1, Hoxb2, Hoxb3, Hoxb5, Hoxb6, Hoxb7, Hoxb8, Hoxc10, Hoxc11, Hoxc13, Hoxc5, Hoxc6, Hoxc9, Hoxd10,
Hoxd12, Hoxd13, Hoxd3, Hoxd4, Hoxd8, Hp1bp3, Hpca, Hpdl, Hpf1, Hpgd, Hpgds, Hpn, Hprt1, Hps1, Hps4, Hps5, Hps6, Hpse2, Hras, Hrct1, Hrh1, Hs2st1, Hs3st6, Hs6st1, Hs6st3,
Hsbp1, Hscb, Hsd11b1, Hsd11b2, Hsd17b10, Hsd17b11, Hsd17b14, Hsd17b4, Hsd17b7, Hsd3b7, Hsdl1, Hsdl2, Hsf1, Hsf2, Hsf4, Hsh2d, Hsp90aa1, Hsp90ab1, Hsp90b1, Hspa12a, Hspa12b, Hspa13, Hspa14, Hspa1a, Hspa1b,
Hspa1l, Hspa2, Hspa4, Hspa4l, Hspa5, Hspa8, Hspa9, Hspb1, Hspb6, Hspb8, Hspb9, Hspbp1, Hspd1, Hspe1, Hspg2, Hsph1, Htatsf1, Htr1d, Htr2b, Htra1, Htra2, Htra3, Hunk, Hus1, Huwe1,
Hyal2, Hyal3, Hycc1, Hycc2, Hyi, Hykk, Hyls1, Hyou1, Hypk, Iars1, Iba57, Ibtk, Icam1, Ice1, Ice2, Icmt, Icosl, Id2, Id3, Id4, Idh1, Idh2, Idh3a, Idh3b, Idh3g,
Idi1, Ido1, Ido2, Ids, Idua, Ier2, Ier3, Ier3ip1, Ier5, Ier5l, Iffo1, Iffo2, Ifi27, Ifi30, Ifit2, Ifitm2, Ifitm5, Ifitm7, Ifna4, Ifnar1, Ifnar2, Ifne, Ifngr1, Ifngr2, Ifnl3,
Ifnlr1, Ifrd1, Ifrd2, Ift122, Ift140, Ift172, Ift20, Ift22, Ift25, Ift27, Ift38, Ift43, Ift46, Ift52, Ift54, Ift56, Ift57, Ift70a1, Ift70b, Ift74, Ift80, Ift81, Ift88, Iftap, Igbp1,
Igdcc4, Igf1, Igf2, Igf2bp1, Igf2bp2, Igf2bp3, Igf2r, Igfbp4, Igfbp5, Igfbp6, Ighd1-1, Ighe, Ighmbp2, Ighv8-2, Igll1, Iglon5, Igsf10, Igsf11, Igsf3, Igsf6, Igsf8, Igsf9, Igsf9b, Ihh, Ik,
Ikbip, Ikbkb, Ikbke, Ikbkg, Ikzf2, Ikzf3, Ikzf5, Il11ra1, Il12rb1, Il15ra, Il16, Il17rb, Il17rc, Il1rap, Il1rl2, Il1rn, Il20rb, Il2ra, Il3, Il31ra, Il33, Il34, Il3ra, Il4i1, Il4ra,
Il6, Il6st, Il7, Ildr2, Ilf2, Ilf3, Ilk, Ilkap, Ilrun, Immp1l, Immp2l, Immt, Imp3, Imp4, Impa1, Impa2, Impact, Impdh1, Impdh2, Inava, Inca1, Incenp, Inf2, Ing2, Ing3,
Ing4, Ing5, Inha, Inhbc, Inhbe, Inhca, Inip, Inka1, Inmt, Ino80, Ino80b, Ino80c, Ino80d, Ino80e, Inpp1, Inpp4a, Inpp4b, Inpp5a, Inpp5d, Inpp5e, Inpp5k, Inppl1, Insc, Insig1, Insig2,
Insm1, Insm2, Insr, Insrr, Insyn1, Insyn2a, Ints1, Ints10, Ints12, Ints13, Ints14, Ints2, Ints3, Ints4, Ints5, Ints6, Ints7, Ints8, Ints9, Intu, Invs, Ip6k1, Ip6k2, Ipo11, Ipo13,
Ipo4, Ipo5, Ipo7, Ipo8, Ipo9, Ipp, Ippk, Iqank1, Iqcb1, Iqce, Iqcf3, Iqcg, Iqch, Iqgap1, Iqgap2, Iqgap3, Iqsec1, Irag1, Irak1, Irak2, Irak3, Ireb2, Irf1, Irf2, Irf2bp1,
Irf2bp2, Irf2bpl, Irf3, Irf6, Irf7, Irf8, Irf9, Irgm1, Irgq, Irs1, Irs3, Irx2, Irx5, Irx6, Isca1, Isca2, Iscu, Isg20l2, Isl2, Islr, Islr2, Ism1, Isoc1, Isoc2a, Isoc2b,
Ist1, Isx, Isy1, Isyna1, Itch, Itfg1, Itga1, Itga10, Itga2, Itga2b, Itga3, Itga6, Itga8, Itga9, Itgav, Itgb1, Itgb1bp1, Itgb3, Itgb3bp, Itgb4, Itgb5, Itgb8, Itih1, Itln1, Itm2a,
Itm2b, Itpa, Itpk1, Itpka, Itpkb, Itpkc, Itpr1, Itpr2, Itprid2, Itprip, Itpripl1, Itpripl2, Itsn1, Itsn2, Ivns1abp, Izumo1, Izumo2, Izumo4, Jade1, Jade2, Jag1, Jagn1, Jak1, Jak2, Jakmip1,
Jam2, Jarid2, Jazf1, Jcad, Jdp2, Jkamp, Jmjd1c, Jmjd4, Jmjd6, Jmjd8, Jmy, Josd1, Josd2, Jph2, Jph4, Jpt1, Jpt2, Jrk, Jrkl, Jtb, Jun, Junb, Jup, Kalrn, Kank1,
Kank2, Kank4, Kansl1, Kansl1l, Kansl2, Kansl3, Kantr, Kars1, Kash5, Kat14, Kat2a, Kat2b, Kat5, Kat6a, Kat6b, Kat7, Kat8, Katnal1, Katnal2, Katnb1, Katnbl1, Kazald1, Kazn, Kbtbd11, Kbtbd2,
Kbtbd3, Kbtbd4, Kbtbd6, Kbtbd7, Kbtbd8, Kcna2, Kcna7, Kcnab1, Kcnab2, Kcnab3, Kcnc2, Kcnc3, Kcnd3, Kcne4, Kcng4, Kcnh2, Kcnh4, Kcnip2, Kcnip3, Kcnj15, Kcnj2, Kcnj4, Kcnj8, Kcnk10, Kcnk12,
Kcnk13, Kcnk4, Kcnk5, Kcnn2, Kcnq1, Kcnrg, Kcnt1, Kcnt2, Kcp, Kctd1, Kctd10, Kctd11, Kctd12, Kctd13, Kctd15, Kctd16, Kctd17, Kctd18, Kctd2, Kctd20, Kctd21, Kctd4, Kctd5, Kctd6, Kctd7,
Kctd8, Kctd9, Kdelr1, Kdelr2, Kdf1, Kdg4, Kdm1a, Kdm1b, Kdm2b, Kdm3a, Kdm3b, Kdm4a, Kdm4b, Kdm4d, Kdm5a, Kdm5b, Kdm5c, Kdm6a, Kdm7a, Kdm8, Kdsr, Keap1, Khdc4, Khdrbs1, Khdrbs3,
Khk, Khnyn, Khsrp, Kiaa0100, Kiaa0895, Kiaa1522, Kidins220, Kif11, Kif13a, Kif13b, Kif15, Kif16b, Kif17, Kif18a, Kif18b, Kif19a, Kif1b, Kif1c, Kif20a, Kif20b, Kif21a, Kif23, Kif24, Kif26a, Kif26b,
Kif2a, Kif2c, Kif3a, Kif3b, Kif3c, Kif5b, Kif5c, Kif7, Kif9, Kifap3, Kifbp, Kifc1, Kifc3, Kifc5b, Kin, Kirrel1, Kiss1, Kiss1r, Kit, Kiz, Klb, Klc1, Klc2, Klc3, Klc4,
Klf10, Klf11, Klf13, Klf14, Klf16, Klf17, Klf3, Klf4, Klf5, Klf7, Klf9, Klhdc10, Klhdc2, Klhdc3, Klhdc4, Klhdc8b, Klhdc9, Klhl10, Klhl11, Klhl15, Klhl17, Klhl18, Klhl2, Klhl20, Klhl21,
Klhl22, Klhl25, Klhl26, Klhl28, Klhl29, Klhl3, Klhl31, Klhl34, Klhl35, Klhl36, Klhl38, Klhl40, Klhl42, Klhl5, Klhl7, Klhl9, Kmt2a, Kmt2b, Kmt2d, Kmt2e, Kmt5a, Kmt5b, Kmt5c, Knl1, Knop1,
Knstrn, Kntc1, Kpna1, Kpna2, Kpna3, Kpna4, Kpna6, Kpnb1, Kptn, Krabd3, Kras, Krcc1, Kremen1, Kri1, Krit1, Krr1, Krt15, Krt18, Krt19, Krt20, Krt35, Krt7, Krt8, Krt80, Krt83,
Krt88, Krtap5-21, Krtap6-6, Ksr1, Ksr2, Kti12, Ktn1, Kxd1, Kyat1, Kyat3, L2hgdh, L3hypdh, L3mbtl2, L3mbtl3, Lacc1, Lactb2, Lad1, Lama1, Lama5, Lamb1, Lamb2, Lamc1, Lamc2, Lamc3, Lamp1,
Lamp2, Lamtor1, Lamtor2, Lamtor3, Lamtor4, Lamtor5, Lancl1, Lancl2, Lap3, Laptm4a, Laptm4b, Large1, Large2, Larp1b, Larp4, Larp4b, Larp6, Larp7, Lars1, Lars2, Lasp1, Lats1, Lats2, Layn, Lbh,
Lbhd1, Lbp, Lbr, Lbx1, Lca5, Lca5l, Lce1e, Lck, Lclat1, Lcmt1, Lcmt2, Lcn3, Lcor, Lcorl, Ldah, Ldb1, Ldb2, Ldha, Ldhb, Ldlr, Ldlrad3, Lef1, Lefty1, Lekr1, Lemd1,
Lemd2, Leng1, Leng8, Leng9, Leprot, Letm1, Letmd1, Lfng, Lgals1, Lgals3, Lgals3bp, Lgals8, Lgals9, Lgalsl, Lgi3, Lgmn, Lgr4, Lhb, Lhfpl2, Lhfpl6, Lhpp, Lhx2, Lhx9, Lias, Lif,
Lifr, Lig1, Lig3, Lig4, Lima1, Limch1, Limd1, Limd2, Lime1, Limk1, Lims1, Lims2, Lin28a, Lin37, Lin52, Lin54, Lin7b, Lin7c, Lin9, Lingo1, Lins1, Lipa, Lipe, Lipt1, Litaf,
Litafd, Lix1l, Llgl1, Llgl2, Llph, Lman1, Lman2, Lman2l, Lmbr1l, Lmbrd1, Lmbrd2, Lmcd1, Lmf2, Lmln, Lmna, Lmnb1, Lmnb2, Lmntd1, Lmo2, Lmo4, Lmo7, Lmod1, Lmtk3, Lnpep, Lnx1,
Lonp1, Lonp2, Lonrf1, Lonrf3, Lox, Loxl3, Lpar1, Lpar2, Lpar6, Lpcat1, Lpcat3, Lpcat4, Lpgat1, Lpin1, Lpin2, Lpin3, Lpo, Lpp, Lratd2, Lrba, Lrch2, Lrch3, Lrch4, Lrfn1, Lrfn2,
Lrfn4, Lrif1, Lrig1, Lrig2, Lrig3, Lrit3, Lrmda, Lrp1, Lrp11, Lrp12, Lrp2, Lrp2bp, Lrp3, Lrp4, Lrp5, Lrp6, Lrp8, Lrpap1, Lrpprc, Lrr1, Lrrc1, Lrrc10, Lrrc14, Lrrc2, Lrrc24,
Lrrc26, Lrrc27, Lrrc28, Lrrc30, Lrrc3b, Lrrc40, Lrrc41, Lrrc42, Lrrc45, Lrrc46, Lrrc47, Lrrc49, Lrrc51, Lrrc52, Lrrc56, Lrrc57, Lrrc58, Lrrc59, Lrrc61, Lrrc71, Lrrc73, Lrrc75a, Lrrc8a, Lrrc8b, Lrrc8d,
Lrrcc1, Lrrfip1, Lrrfip2, Lrriq3, Lrriq4, Lrrk1, Lrrk2, Lrrtm3, Lrsam1, Lrwd1, Lsg1, Lsm1, Lsm11, Lsm12, Lsm14a, Lsm14b, Lsm2, Lsm4, Lsm5, Lsm6, Lsm7, Lsm8, Lsmem1, Lsp1, Lsr,
Lss, Lta4h, Ltb, Ltb4r2, Ltbp1, Ltbp4, Ltn1, LTO1, Ltv1, Luc7l, Luc7l2, Luc7l3, Lurap1, Luzp1, Ly6e, Ly6g6e, Ly75, Ly96, Lyar, Lyn, Lypd1, Lypd6, Lypd6b, Lypla1, Lypla2,
Lyplal1, Lyrm1, Lyrm2, Lyrm4, Lyrm7, Lyset, Lysmd2, Lysmd3, Lysmd4, Lyst, Lzic, Lztfl1, Lztr1, Lzts1, Lzts2, Lzts3, M6pr, Macc1, Macf1, Macir, Maco1, Macrod1, Macrod2, Mad1l1, Mad2l1,
Mad2l1bp, Mad2l2, Madcam1, Madd, Maea, Maf, Maf1, Mafa, Mafb, Maff, Mafg, Mafk, Mageb3, Maged1, Maged2, Magee1, Mageh1, Magel2, Magi1, Magi2, Magoh, Magohb, Magt1, Maip1, Mak16,
Mal, Malt1, Mamdc2, Maml1, Maml2, Maml3, Mamstr, Man1a, Man1a2, Man1b1, Man1c1, Man2a1, Man2a2, Man2b1, Man2b2, Man2c1, Manba, Manbal, Manf, Mansc4, Maoa, Maob, Map10, Map1lc3b, Map1s,
Map2, Map2k1, Map2k2, Map2k3, Map2k4, Map2k5, Map2k6, Map2k7, Map3k1, Map3k11, Map3k14, Map3k2, Map3k3, Map3k4, Map3k5, Map3k7, Map3k8, Map3k9, Map4, Map4k1, Map4k3, Map4k4, Map4k5, Map6, Map7,
Map7d1, Map7d2, Map9, Mapda, Mapk1, Mapk12, Mapk14, Mapk15, Mapk1ip1, Mapk1ip1l, Mapk3, Mapk6, Mapk7, Mapk8, Mapk8ip3, Mapk9, Mapkap1, Mapkapk2, Mapkapk3, Mapkapk5, Mapkbp1, Mapre1, Mapre2, Mapre3, Mapt,
Marchf2, Marchf3, Marchf5, Marchf6, Marchf7, Marchf8, Marchf9, Marcks, Marcksl1, Marf1, Mark2, Mark3, Mark4, Mars1, Mars2, Marveld1, Marveld2, Marveld3, Mas1, Maskbp3, Mast1, Mast2, Mast3, Mast4, Mastl,
Mat2a, Mat2b, Matn3, Matr3, Mau2, Mavs, Max, Mbd2, Mbd3, Mbd5, Mbd6, Mbip, Mblac1, Mblac2, Mbnl1, Mbnl2, Mboat1, Mboat2, Mboat7, Mbp, Mbtps1, Mc1r, Mc4r, Mc5r, Mcat,
Mcc, Mccc1, Mccc2, Mcee, Mcf2l, Mcfd2, Mcl1, Mcm10, Mcm2, Mcm3, Mcm3ap, Mcm4, Mcm6, Mcm7, Mcm8, Mcmbp, Mcoln1, Mcoln2, Mcoln3, Mcph1, Mcrip1, Mcrip2, Mcrs1, Mctp2, Mcts1,
Mcts2, Mcu, Mcur1, Mdc1, Mdfi, Mdga1, Mdh2, Mdk, Mdm2, Mdm4, Mdn1, Mdp1, Me1, Me2, Mea1, Meaf6, Mecom, Mecp2, Med1, Med11, Med12, Med13, Med13l, Med14, Med15,
Med16, Med17, Med18, Med19, Med20, Med21, Med22, Med24, Med25, Med26, Med27, Med28, Med29, Med30, Med31, Med4, Med6, Med7, Med8, Med9, Medag, Mef2a, Mef2b, Mef2c, Mef2d,
Megf10, Megf11, Megf9, Meiosin, Meis1, Meis2, Melk, Memo1, Men1, Mepce, Mertk, Mesd, Mesp2, Mest, Metap1, Metap1d, Metap2, Metrn, Metrnl, Mettl1, Mettl13, Mettl15, Mettl16, Mettl17, Mettl18,
Mettl2, Mettl22, Mettl23, Mettl25, Mettl25b, Mettl26, Mettl28, Mettl3, Mettl5, Mettl6, Mettl8, Mettl9, Mex3a, Mex3b, Mex3c, Mex3d, Mfap1a, Mfap1b, Mfap3, Mfap3l, Mff, Mfge8, Mfhas1, Mfn1, Mfn2,
Mfsd1, Mfsd11, Mfsd12, Mfsd2a, Mfsd2b, Mfsd8, Mga, Mgat1, Mgat2, Mgat3, Mgat4a, Mgat4b, Mgat4f, Mgat5, Mgat5b, Mgll, Mgmt, Mgp, Mgst1, Mgst3, Mia2, Mia3, Mib1, Mib2, Mical1,
Mical2, Mical3, Micall1, Micall2, Micos10, Micos13, Micu1, Micu2, Mid1, Mid2, Mideas, Midn, Mief1, Mien1, Mier1, Mier2, Mier3, Mif4gd, Miga1, Miga2, Miip, Mill2, Mims1, Mims2, Minar2,
Mindy1, Mindy2, Mindy3, Mindy4, Mink1, Minpp1, Mios, Mipep, Mis12, Mis18a, Mis18bp1, Misp3, Mitd1, Mitf, Mix23, Mki67, Mkks, Mkln1, Mknk2, Mkrn1, Mkrn2, Mkrn2os, Mkrn3, Mkx, Mlec,
Mlf2, Mlh1, Mlh3, Mllt1, Mllt10, Mllt11, Mllt3, Mllt6, Mlph, Mlst8, Mlycd, Mmaa, Mmab, Mmachc, Mmadhc, Mmd, Mmd2, Mme, Mmgt2, Mmp11, Mmp12, Mmp16, Mmp17, Mmp2, Mmp23,
Mmp7, Mms19, Mms22l, Mmut, Mn1, Mnat1, Mnd1, Mndal, Mnmip1, Mns1, Mnt, Moap1, Mob1b, Mob2, Mob3a, Mob3b, Mob4, Mobp, Mocs1, Mocs2, Mocs3, Mog, Mogat1, Mogs, Mok,
Mon1a, Mon1b, Mon2, Morc2a, Morf4l1, Morf4l2, Morn1, Morn2, Morn4, Morn5, Mosmo, Mospd3, Mov10, Moxd1, Mpc1, Mpc2, Mpdu1, Mpdz, Mpg, Mphosph10, Mphosph6, Mphosph9, Mpig6b, Mplkip, Mpnd,
Mpp2, Mpp3, Mpped2, Mprip, Mpst, Mpv17, Mpv17l, Mpz, Mpzl1, Mpzl2, Mpzl3, Mr1, Mrap2, Mras, Mrc2, Mre11a, Mreg, Mrfap1, Mrgbp, Mrgprf, Mri1, Mrln, Mrm1, Mrm2, Mrm3,
Mrnip, Mroh1, Mroh2a, Mroh6, Mroh7, Mroh8, Mrpl1, Mrpl10, Mrpl11, Mrpl12, Mrpl13, Mrpl14, Mrpl15, Mrpl16, Mrpl17, Mrpl18, Mrpl19, Mrpl2, Mrpl20, Mrpl21, Mrpl23, Mrpl24, Mrpl27, Mrpl28, Mrpl3,
Mrpl30, Mrpl32, Mrpl33, Mrpl34, Mrpl35, Mrpl36, Mrpl37, Mrpl38, Mrpl39, Mrpl40, Mrpl41, Mrpl42, Mrpl43, Mrpl44, Mrpl45, Mrpl46, Mrpl47, Mrpl48, Mrpl49, Mrpl51, Mrpl52, Mrpl53, Mrpl54, Mrpl57, Mrpl58,
Mrpl9, Mrps10, Mrps11, Mrps12, Mrps15, Mrps16, Mrps17, Mrps18a, Mrps18b, Mrps18c, Mrps2, Mrps21, Mrps22, Mrps23, Mrps24, Mrps25, Mrps26, Mrps27, Mrps28, Mrps30, Mrps31, Mrps33, Mrps34, Mrps35, Mrps5,
Mrps7, Mrps9, Mrrf, Mrs2, Mrtfa, Mrtfb, Mrto4, Ms4a6d, Msantd2, Msantd3, Msc, Msh2, Msh3, Msh6, Msi1, Msi2, Msl1, Msl2, Msl3, Msl3l2, Msln, Msmo1, Msn, Msrb2, Msto1,
Msx1, Mt-Cyb, Mt1, Mt2, Mt4, Mta1, Mta2, Mta3, Mtarc2, Mtbp, Mtch1, Mtch2, Mtcl1, Mtcl2, Mtcl3, Mtco1, Mtco2, Mtcp1, Mtdh, Mterf2, Mterf3, Mterf4, Mtf1, Mtf2, Mtfmt,
Mtfp1, Mtfr1, Mtfr1l, Mtg1, Mtg2, Mthfd1, Mthfd2, Mthfd2l, Mthfr, Mthfsd, Mtif2, Mtln, Mtmr1, Mtmr10, Mtmr11, Mtmr12, Mtmr14, Mtmr2, Mtmr3, Mtmr4, Mtmr6, Mtmr7, Mtmr9, Mtnap1, Mtnd1,
Mtnd2, Mtnd3, Mtnd4, Mtnd4l, Mtnd5, Mtnd6, Mtnr1a, Mto1, Mtor, Mtpap, Mtres1, Mtrex, Mtrf1, Mtrf1l, Mtrr, Mtss1, Mtss2, Mttp, Mturn, Mtus1, Mtx1, Mtx2, Mtx3, Muc1, Muc4,
Mul1, Mus81, Mutyh, Mvb12a, Mvb12b, Mvd, Mvk, Mvp, Mxd3, Mxd4, Mxi1, Mxra7, Mxra8, Myadm, Myadml2, Mybbp1a, Mybl2, Mybpc1, Mybpc2, Myc, Mycbp, Mycbp2, Mycl, Mycn, Myd88,
Mydgf, Myef2, Myg1, Myh10, Myh11, Myh14, Myl12a, Myl12b, Myl2, Myl3, Myl4, Myl6, Myl6b, Mylip, Mylk, Mylk2, Mylk3, Mylpf, Mymx, Mynn, Myo10, Myo18a, Myo19, Myo1b, Myo1d,
Myo1e, Myo1h, Myo5a, Myo6, Myo7a, Myo9a, Myo9b, Myom3, Mypop, Myrf, Myrip, Mysm1, Myt1, Myt1l, Myzap, Mzf1, Mzt1, Mzt2, N4bp1, N4bp2, N4bp2l1, N4bp2l2, N4bp3, Naa10, Naa12,
Naa15, Naa16, Naa20, Naa25, Naa30, Naa35, Naa38, Naa40, Naa60, Naa80, Naaa, Naalad2, Nab1, Nab2, Nabp1, Nabp2, Naca, Nacad, Nacc1, Nacc2, Nadk, Nadk2, Nadsyn1, Nae1, Naf1,
Naga, Nagk, Naglu, Nagpa, Nags, Nampt, Nanog, Nanos3, Nanp, Nap1l1, Nap1l4, Napa, Napepld, Napg, Naprt, Narf, Nars1, Nasp, Nat10, Nat14, Nat8f1, Nat9, Natd1, Nav2, Naxd,
Naxe, Nbas, Nbea, Nbeal1, Nbeal2, Nbl1, Nbr1, Ncam1, Ncan, Ncapd2, Ncapg, Ncapg2, Ncaph, Ncaph2, Ncbp1, Ncbp2, Ncbp2as2, Ncbp3, Ncdn, Nceh1, Ncf1, Nck1, Nck2, Nckap1, Nckap5l,
Nckipsd, Ncln, Ncoa1, Ncoa2, Ncoa4, Ncoa5, Ncoa6, Ncoa7, Ncor2, Ncstn, Ndc1, Ndc80, Nde1, Ndel1, Ndfip1, Ndor1, Ndrg1, Ndrg3, Ndufa1, Ndufa10, Ndufa11, Ndufa12, Ndufa2, Ndufa3, Ndufa5,
Ndufa6, Ndufa7, Ndufa8, Ndufa9, Ndufab1, Ndufaf1, Ndufaf2, Ndufaf3, Ndufaf4, Ndufaf5, Ndufaf6, Ndufaf7, Ndufaf8, Ndufb10, Ndufb11, Ndufb2, Ndufb3, Ndufb4, Ndufb5, Ndufb6, Ndufb8, Ndufb9, Ndufc2, Ndufs1, Ndufs2,
Ndufs3, Ndufs4, Ndufs5, Ndufs6, Ndufs7, Ndufs8, Ndufv1, Ndufv2, Ndufv3, Neb, Nebl, Necab1, Necab3, Necap1, Necap2, Nectin1, Nectin2, Nectin3, Nedd1, Nedd4, Nedd4l, Nedd8, Nedd9, Negr1, Neil1,
Nek1, Nek2, Nek4, Nek6, Nek8, Nek9, Nelfa, Nelfb, Nelfe, Nell1, Nemf, Nemp1, Nemp2, Nenf, Nepn, Net1, Neu1, Neu2, Neu3, Neurl1a, Neurl2, Neurl4, Nexn, Nf1, Nf2,
Nfat5, Nfatc2ip, Nfatc3, Nfatc4, Nfe2l1, Nfe2l3, Nfia, Nfib, Nfic, Nfix, Nfkb1, Nfkb2, Nfkbia, Nfkbib, Nfkbid, Nfkbie, Nfkbiz, Nfrkb, Nfs1, Nfu1, Nfx1, Nfxl1, Nfya, Nfyb, Nfyc,
Ngdn, Ngef, Ngly1, Ngrn, Nhej1, Nherf1, Nherf2, Nhlrc1, Nhlrc3, Nhp2, Nhs, Nhsl1, Niban1, Niban3, Nicn1, Nicol1, Nid2, Nif3l1, Nifk, Ninj1, Ninj2, Ninl, Nip7, Nipa2, Nipal1,
Nipal2, Nipal3, Nipbl, Nipsnap1, Nipsnap2, Nipsnap3b, Nisch, Nit1, Nit2, Nkapl, Nkd1, Nkd2, Nkiras1, Nkiras2, Nkrf, Nktr, Nkx2-2, Nkx2-4, Nkx2-5, Nkx3-1, Nle1, Nlk, Nln, Nlrc3, Nlrx1,
Nmb, Nmbr, Nmd3, Nme1, Nme2, Nme6, Nmi, Nmnat1, Nmnat2, Nmnat3, Nmrk1, Nmt1, Nmt2, Nnt, Noa1, Noazfp, Nob1, Noc2l, Noc4l, Noct, Nod1, Nod2, Nol10, Nol11, Nol12,
Nol3, Nol4, Nol6, Nol7, Nol8, Nol9, Nolc1, Nom1, Nomo1, Nono, Nop10, Nop14, Nop16, Nop2, Nop56, Nop58, Nop9, Nopchap1, Nos1, Nos1ap, Nosip, Notch1, Notch3, Notch4, Notum,
Nova1, Noxo1, Npas1, Npas2, Npat, Npc1, Npc2, Npcd, Npdc1, Npepl1, Npepps, Nphp1, Nphp3, Nphp4, Nphs2, Npl, Nploc4, Npm1, Npm3, Nppb, Nppc, Npr2, Nprl2, Nprl3, Nptn,
Nptx1, Nptx2, Nqo1, Nqo2, Nr0b1, Nr1d1, Nr1h2, Nr1h3, Nr2c2, Nr2c2ap, Nr2e1, Nr2e3, Nr2f6, Nr3c2, Nr4a2, Nr5a1, Nr5a2, Nr6a1, Nradd, Nrarp, Nras, Nrbf2, Nrbp1, Nrdc, Nrde2,
Nrf1, Nrg2, Nrgn, Nrip1, Nrm, Nrn1, Nrp1, Nrp2, Nrtn, Nrxn2, Nrxn3, Nsa2, Nsd1, Nsd3, Nsf, Nsfl1c, Nsl1, Nsmce3, Nsmce4a, Nsun2, Nsun3, Nsun4, Nsun5, Nsun6, Nsun7,
Nt5c, Nt5c2, Nt5c3, Nt5c3b, Nt5dc1, Nt5dc3, Nt5e, Nt5m, Ntan1, Ntaq1, Ntf3, Nthl1, Ntm, Ntn1, Ntn3, Ntng1, Ntng2, Ntpcr, Ntrk1, Ntrk2, Nuak1, Nuak2, Nub1, Nubp1, Nubp2,
Nubpl, Nucb1, Nucb2, Nucks1, Nucleolin, Nudc, Nudcd1, Nudcd2, Nudcd3, Nudt1, Nudt13, Nudt16, Nudt17, Nudt18, Nudt19, Nudt2, Nudt21, Nudt22, Nudt3, Nudt5, Nudt6, Nudt7, Nudt8, Nudt9, Nuf2,
Nufip1, Numa1, Numb, Numbl, Nup107, Nup133, Nup153, Nup155, Nup160, Nup188, Nup205, Nup210, Nup210l, Nup214, Nup35, Nup37, Nup42, Nup43, Nup50, Nup54, Nup58, Nup85, Nup88, Nup93, Nupr1,
Nupr2, Nus1, Nutf2, Nvl, Nwd1, Nxf1, Nxnl2, Nxpe3, Nxph1, Nxt2, Nyap1, Nynrin, Oacyl, Oaf, Oard1, Oas1b, Oas1g, Oasl1, Oasl2, Oat, Oaz1, Oaz2, Obi1, Obp2b, Obsl1,
Ocel1, Ociad1, Odad3, Odad4, Odaph, Odc1, Odf2, Odf2l, Odr4, Ofd1, Oga, Ogdh, Ogdhl, Ogfod1, Ogfod2, Ogfod3, Ogfr, Ogg1, Ogn, Ogt, Oip5, Oit3, Olfm1, Olfm2, Olfm5,
Olfml3, Olig3, Oma1, Omd, Onecut3, Opa1, Opa3, Opcml, Ophn1, Oplah, Opn1sw, Opn3, Optc, Optn, Or10aa1, Or13c7d, Or13p4, Or2b11, Or2d3b, Or2w25, Or4a2, Or4c15, Or5ac25, Or8b49, Or8g19,
Orai1, Orai2, Orai3, Orc1, Orc2, Orc3, Orc4, Orc5, Orc6, Orm1, Ormdl1, Ormdl2, Ormdl3, Os9, Osbp, Osbp2, Osbpl10, Osbpl11, Osbpl1a, Osbpl2, Osbpl3, Osbpl5, Osbpl6, Osbpl7, Osbpl8,
Osbpl9, Oser1, Osgep, Osgepl1, Osgin1, Osgin2, Osmr, Osr2, Ost4, Ostc, Ostf1, Otop1, Otop2, Otub1, Otub2, Otud1, Otud3, Otud4, Otud5, Otud6b, Otud7b, Otulin, Otulinl, Otx1, Ovca2,
Oxa1l, Oxld1, Oxnad1, Oxr1, Oxsm, Oxsr1, P2rx2, P2rx3, P2rx4, P2rx7, P2ry14, P2ry2, P2ry6, P3h1, P3h2, P3h3, P3h4, P4ha1, P4ha2, P4hb, P4htm, Pabpc1, Pabpn1, Pacrg, Pacrgl,
Pacs2, Pacsin2, Pacsin3, Paf1, Pafah1b1, Pafah1b2, Pafah1b3, Pafah2, Pag1, Pagr1a, Pagr1b, Paics, Paip1, Paip2, Paip2b, Pak1ip1, Pak2, Pak4, Pak6, Pakap, Palb2, Pald1, Palld, Palm, Palm3,
Pals1, Pals2, Pam, Pam16, Pan3, Pank2, Pank3, Pank4, Panx1, Paox, Papln, Papolg, Papss1, Paqr3, Paqr7, Paqr8, Pard3, Pard3b, Pard6a, Pard6b, Pard6g, Park7, Parl, Parm1, Parn,
Parp11, Parp14, Parp16, Parp2, Parp3, Parp4, Parp6, Parpbp, Pars2, Parva, Pask, Pate2, Patj, Patl1, Patz1, Pawr, Pax2, Pax5, Pax6, Paxbp1, Paxip1, Paxx, Pbdc1, Pbld1, Pbld2,
Pbrm1, Pbx1, Pbx2, Pbx3, Pbx4, Pbxip1, Pcbd2, Pcbp1, Pcbp2, Pcbp4, Pcca, Pccb, Pcdh1, Pcdh12, Pcdh19, Pcdhgc4, Pced1a, Pcf11, Pcgf1, Pcgf3, Pcgf5, Pcgf6, Pcid2, Pcif1, Pclo,
Pcm1, Pcmt1, Pcmtd1, Pcmtd2, Pcna, Pcnp, Pcnt, Pcnx1, Pcnx2, Pcnx3, Pcnx4, Pcolce, Pcolce2, Pcp4l1, Pcsk4, Pcsk5, Pcsk7, Pcx, Pcyox1, Pcyox1l, Pcyt1a, Pcyt1b, Pdap1, Pdcd10, Pdcd11,
Pdcd2, Pdcd2l, Pdcd4, Pdcd5, Pdcd6, Pdcd6ip, Pdcd7, Pdcl3, Pde10a, Pde12, Pde1b, Pde1c, Pde2a, Pde4a, Pde4b, Pde4c, Pde4d, Pde4dip, Pde6d, Pde6h, Pde7a, Pde8a, Pde8b, Pde9a, Pdgfa,
Pdgfc, Pdgfd, Pdgfra, Pdgfrb, Pdha1, Pdhb, Pdhx, Pdia3, Pdia4, Pdia5, Pdia6, Pdik1l, Pdk1, Pdk2, Pdk3, Pdk4, Pdlim1, Pdlim2, Pdlim3, Pdlim4, Pdlim5, Pdlim7, Pdp1, Pdpk1, Pdpr,
Pdrg1, Pds5a, Pds5b, Pdss1, Pdss2, Pdxdc1, Pdxk, Pdxp, Pdzd2, Pdzd7, Pdzd8, Pdzk1, Pdzk1ip1, Pdzrn3, Pear1, Pebp1, Pecam1, Pecr, Peds1, Pef1, Peg10, Peli1, Peli2, Peli3, Pelo,
Pelp1, Pemt, Pepd, Pepf, Per2, Per3, Perp, Pes1, Pet100, Pet117, Pex1, Pex10, Pex11a, Pex11g, Pex12, Pex13, Pex14, Pex16, Pex19, Pex3, Pex6, Pex7, Pfas, Pfdn1, Pfdn2,
Pfdn4, Pfdn5, Pfdn6, Pfkfb1, Pfkfb2, Pfkfb3, Pfkfb4, Pfkl, Pfkm, Pfkp, Pfn1, Pfn2, Pfn3, Pfn4, Pgam2, Pgam5, Pgap1, Pgap2, Pgap3, Pgap4, Pgbd1, Pgd, Pgf, Pgghg, Pgk1,
Pgls, Pgm2, Pgm2l1, Pgm3, Pgm5, Pgp, Pgpep1, Pgr, Pgrmc1, Pgrmc2, Pgs1, Phactr1, Phactr2, Phactr4, Phax, Phb1, Phb2, Phc2, Pheta1, Phf1, Phf11, Phf12, Phf14, Phf19, Phf2,
Phf20, Phf20l1, Phf21a, Phf21b, Phf23, Phf24, Phf3, Phf5a, Phf6, Phf7, Phf8, Phgdh, Phip, Phka1, Phka2, Phkb, Phkg2, Phlda2, Phlda3, Phldb1, Phldb2, Phldb3, Phlpp1, Phlpp2, Phospho1,
Phospho2, Phox2b, Phrf1, Phtf1, Phtf2, Phyh, Phyhd1, Phyhipl, Phykpl, Pi15, Pi4k2a, Pi4k2b, Pi4ka, Pi4kb, Pianp, Pias1, Pias2, Pias3, Pias4, Picalm, Pid1, Pidd1, Pierce2, Piezo1, Piezo2,
Pigc, Pigf, Pigg, Pigh, Pigk, Pigl, Pigm, Pign, Pigo, Pigp, Pigq, Pigs, Pigt, Pigu, Pigv, Pigw, Pigx, Pigyl, Pigz, Pih1d1, Pih1d2, Pik3ap1, Pik3c2a, Pik3c3, Pik3ca,
Pik3cb, Pik3cd, Pik3cg, Pik3ip1, Pik3r1, Pik3r2, Pik3r3, Pik3r4, Pik3r5, Pikfyve, Pin4, Pinlyp, Pinx1, Pip4k2a, Pip4k2b, Pip4p1, Pip4p2, Pip5k1a, Pip5k1b, Pip5k1c, Pip5kl1, Pipox, Pisd, Pithd1, Pitpna,
Pitpnb, Pitpnm1, Pitpnm2, Pitrm1, Pitx2, Pja1, Pja2, Pjvk, Pkd1, Pkd2, Pkdcc, Pkdrej, Pkib, Pkig, Pkm, Pkn1, Pkn2, Pkn3, Pknox1, Pkp2, Pkp3, Pkp4, Pla2g12a, Pla2g15, Pla2g4b,
Pla2g6, Pla2g7, Plaa, Plaat3, Plac1, Plac8, Plag1, Plagl1, Plagl2, Plat, Plbd2, Plcb2, Plcb3, Plcb4, Plcd1, Plcd4, Plce1, Plcg1, Plch1, Plch2, Plcl2, Plcxd1, Plcxd2, Pld1, Pld2,
Pld3, Pld6, Plec, Plek2, Plekha1, Plekha2, Plekha3, Plekha4, Plekha5, Plekha8, Plekhb1, Plekhb2, Plekhd1, Plekhf2, Plekhg1, Plekhg2, Plekhg4, Plekhg5, Plekhh1, Plekhj1, Plekhm1, Plekhm2, Plekhm3, Plekho1, Plekho2,
Plekhs1, Plgrkt, Plin3, Plk3, Plk4, Plk5, Pllp, Plod1, Plod2, Plod3, Plpbp, Plpp1, Plpp3, Plpp4, Plpp5, Plpp6, Plpp7, Plppr2, Plppr3, Plrg1, Pls1, Pls3, Plvap, Plxdc1, Plxdc2,
Plxna1, Plxna2, Plxna3, Plxna4, Plxnb1, Plxnb2, Plxnc1, Plxnd1, Pm20d2, Pmepa1, Pml, Pmm1, Pmp22, Pmpca, Pmpcb, Pms1, Pms2, Pmvk, Pnisr, Pnkd, Pnkp, Pnma8b, Pnn, Pno1, Pnp,
Pnp2, Pnpla1, Pnpla2, Pnpla3, Pnpla6, Pnpla7, Pnpla8, Pnpo, Pnpt1, Pnrc1, Pnrc2, Poc1a, Poc1b, Poc5, Podxl, Pofut1, Pofut2, Pofut4, Pogk, Poglut1, Poglut2, Poglut3, Pogz, Pola1, Pola2,
Polb, Pold1, Pold2, Pold3, Pold4, Poldip2, Poldip3, Pole, Pole3, Pole4, Polg, Polg2, Polh, Polk, Poll, Polm, Poln, Polq, Polr1b, Polr1c, Polr1d, Polr1e, Polr1f, Polr1g, Polr1h,
Polr1has, Polr2a, Polr2b, Polr2c, Polr2d, Polr2e, Polr2f, Polr2h, Polr2i, Polr2j, Polr2l, Polr2m, Polr3a, Polr3b, Polr3c, Polr3d, Polr3e, Polr3f, Polr3g, Polr3gl, Polr3h, Polr3k, Polrmt, Pomgnt1, Pomp,
Pomt1, Pomt2, Pop4, Pop5, Pop7, Popdc1, Popdc3, Por, Porcn, Pot1a, Pot1b, Pou2af3, Pou2f1, Pou2f2, Pou3f1, Pou5f1, Pou6f1, Ppa1, Ppa2, Ppan, Ppara, Ppard, Ppargc1b, Ppat, Ppcdc,
Ppcs, Ppdpf, Ppfia1, Ppfia3, Ppfibp1, Pphln1, Ppia, Ppib, Ppic, Ppid, Ppie, Ppif, Ppig, Ppih, Ppil1, Ppil2, Ppil3, Ppil4, Ppil6, Ppip5k1, Ppip5k2, Ppl, Ppm1a, Ppm1b, Ppm1d,
Ppm1f, Ppm1g, Ppm1h, Ppm1j, Ppm1k, Ppm1l, Ppm1m, Ppme1, Ppox, Ppp1ca, Ppp1cb, Ppp1cc, Ppp1r10, Ppp1r11, Ppp1r12a, Ppp1r12b, Ppp1r12c, Ppp1r13b, Ppp1r13l, Ppp1r14a, Ppp1r14b, Ppp1r15a, Ppp1r15b, Ppp1r16a, Ppp1r18,
Ppp1r2, Ppp1r21, Ppp1r35, Ppp1r36, Ppp1r37, Ppp1r3c, Ppp1r3d, Ppp1r3e, Ppp1r3f, Ppp1r7, Ppp1r8, Ppp1r9a, Ppp1r9b, Ppp2ca, Ppp2cb, Ppp2r1a, Ppp2r1b, Ppp2r2a, Ppp2r2c, Ppp2r2d, Ppp2r3c, Ppp2r3d, Ppp2r5a, Ppp2r5b, Ppp2r5c,
Ppp2r5d, Ppp2r5e, Ppp3cb, Ppp3cc, Ppp3r1, Ppp4c, Ppp4r1, Ppp4r3a, Ppp4r4, Ppp5c, Ppp6c, Ppp6r1, Ppp6r3, Pprc1, Ppt1, Ppt2, Pqbp1, Pradc1, Praf2, Prag1, Pramel12, Prc1, Prcc, Prcd, Prcp,
Prdm1, Prdm10, Prdm11, Prdm12, Prdm14, Prdm15, Prdm2, Prdm4, Prdm5, Prdm6, Prdm9, Prdx1, Prdx2, Prdx3, Prdx5, Prdx6, Preb, Prelid1, Prelid2, Prelid3b, Prelp, Prep, Prepl, Prex1, Prex2,
Prickle1, Prickle2, Prickle4, Prim1, Prim2, Prima1, Primpol, Prkaa1, Prkab1, Prkab2, Prkaca, Prkacb, Prkag1, Prkag2, Prkag3, Prkar1a, Prkar1b, Prkar2a, Prkar2b, Prkca, Prkcb, Prkcd, Prkce, Prkcg, Prkci,
Prkcq, Prkcsh, Prkcz, Prkd2, Prkdc, Prkg2, Prkra, Prkrip1, Prkx, Prlr, Prmt3, Prmt5, Prmt7, Prmt8, Prmt9, Prn, Prnp, Proc, Proca1, Prodh, Prodh2, Prorp, Prorsd1, Proser1, Proser2,
Proser3, Prpf18, Prpf19, Prpf3, Prpf31, Prpf38a, Prpf38b, Prpf39, Prpf4, Prpf40a, Prpf40b, Prpf4b, Prpf6, Prpf8, Prps1, Prpsap1, Prpsap2, Prr11, Prr12, Prr14, Prr14l, Prr18, Prr23a2, Prr3, Prr35,
Prr36, Prr5, Prrc1, Prrc2a, Prrc2b, Prrc2c, Prrg1, Prrg2, Prrt1, Prrt1b, Prrt2, Prss12, Prss23, Prss33, Prss36, Prss38, Prss55, Prss57, Prss8, Prtn3, Prxl2a, Prxl2b, Psapl1, Psat1, Psd3,
Psen1, Psenen, Psg16, Psip1, Pskh1, Psma1, Psma2, Psma4, Psma5, Psma6, Psma7, Psmb1, Psmb2, Psmb3, Psmb4, Psmb5, Psmb6, Psmb7, Psmb8, Psmb9, Psmc1, Psmc2, Psmc3, Psmc3ip, Psmc4,
Psmc5, Psmc6, Psmd1, Psmd10, Psmd11, Psmd12, Psmd13, Psmd14, Psmd2, Psmd3, Psmd4, Psmd5, Psmd6, Psmd7, Psmd8, Psmd9, Psme1, Psme2, Psme3, Psme3ip1, Psmf1, Psmg1, Psmg2, Psmg3, Psmg4,
Pspc1, Psph, Pstk, Pstpip2, Ptbp1, Ptbp2, Ptbp3, Ptcd1, Ptcd2, Ptch1, Ptch2, Ptdss1, Ptdss2, Pten, Ptf1a, Ptger2, Ptger4, Ptges, Ptges2, Ptges3, Ptges3l, Ptgfr, Ptgfrn, Ptgir, Ptgr2,
Ptgr3, Ptgs2, Pth1r, Pth2, Pthlh, Ptk2b, Ptk7, Ptma, Ptms, Ptov1, Ptp4a1, Ptp4a2, Ptp4a3, Ptpa, Ptpdc1, Ptpn1, Ptpn11, Ptpn12, Ptpn13, Ptpn14, Ptpn18, Ptpn2, Ptpn21, Ptpn22, Ptpn23,
Ptpn3, Ptpn4, Ptpn7, Ptpn9, Ptpra, Ptprb, Ptprcap, Ptpre, Ptprf, Ptprg, Ptprj, Ptprm, Ptpru, Ptprz1, Ptrh1, Ptrh2, Pts, Pttg1, Pttg1ip, Puf60, Pum1, Pum2, Pum3, Pura, Purb

Transcription factor: Sox17 (SRY (sex determining region Y)-box 17)
